Organism: Xenopus tropicalis
Source: Alliance of Genome Resources disease annotations
Evidence codes: IEA electronic annotation

Associated genes (1):
- tcn2: implicated via orthology, IEA based on TCN2 (Hsa)

Disease: transcobalamin II deficiency
A vitamin B12 deficiency that is characterized by a lack of vitamin B12 intestinal absorption resulting from a deficiency in the B12 transport protein TCII.
Identifier: DOID:0050818
Synonyms: TC II deficiency; TCN2 deficiency
Parent terms: is a vitamin B12 deficiency
